GO Biological Process GeneRIF
Organism: Drosophila melanogaster
Source: FlyEnrichr
Each entry lists genes linked to the term through PubMed papers that mention both.

## thymine catabolic process (GO:0006210)
Genes: 249885, pyd3, retn, Ude, dUTPase, dnk

## thymine metabolic process (GO:0019859)
Genes: 249885, pyd3, retn, Ude, dUTPase, dnk

## tissue regeneration (GO:0042246)
Genes: dpp, wg, CG12744, yki, fkh

## transcription elongation from RNA polymerase II promoter (GO:0006368)
Genes: su(sable), Wdr82, CycT, nej, Hsp70Aa, brm

## translation (GO:0006412)
Genes: tn, Fmr1, Mmp1, Ubx, Yif1, spen

## translational termination (GO:0006415)
Genes: dy, Dd, grk, Sxl, Cbl, pix, m

## trehalose biosynthetic process (GO:0005992)
Genes: Sirt4, CkIalpha, 5-HT1A, Akh, Oamb, Tps1, Treh

## trehalose catabolic process (GO:0005993)
Genes: Sirt4, CkIalpha, 5-HT1A, Akh, Oamb, Tps1, Treh

## trehalose metabolic process (GO:0005991)
Genes: Sirt4, CkIalpha, 5-HT1A, Akh, Oamb, Tps1, Treh

## triglyceride homeostasis (GO:0070328)
Genes: ACC, Akh, Ilp2, Itpr, Ire1, for, 192347

## tyramine signaling pathway (GO:0071928)
Genes: dnc, rut, Acp26Aa, nemy, twz, TfAP-2, TyrR, Oamb

## tyrosine phosphorylation of STAT protein (GO:0007260)
Genes: dock, eya, Cnot4, Socs36E, Ptp61F, InR

## ubiquinone biosynthetic process (GO:0006744)
Genes: ft, YME1L, Coq2, Manf, sls

## ubiquitin recycling (GO:0010992)
Genes: N, Usp5, pix, Delta, Ser, God60D, lqf

## uracil catabolic process (GO:0006212)
Genes: ssx, Eogt, Duox, Tg, dUTPase, kri, TrpA1, Ude

## urea cycle (GO:0000050)
Genes: grp, stwl, asf1, Go, lok

## valine biosynthetic process (GO:0009099)
Genes: N, wupA, EcR, PPO1, elgi, WRNexo, Ser

## valine catabolic process (GO:0006574)
Genes: N, wupA, EcR, PPO1, elgi, WRNexo, Ser

## valine metabolic process (GO:0006573)
Genes: N, wupA, EcR, PPO1, elgi, WRNexo, Ser

## vesicle docking (GO:0048278)
Genes: Rab3, unc-13, Syt1

## vesicle fusion with Golgi apparatus (GO:0048280)
Genes: 192347, Gos28, Ykt6, Pld, ninaE, Rab11, lqfR

## vesicle transport along microtubule (GO:0047496)
Genes: Rab35, grk, Egfr, wkd, Arp1, Syx1A

## visual behavior (GO:0007632)
Genes: 192347, sdk, norpA, eya, ken

## vitamin A biosynthetic process (GO:0035238)
Genes: NLaz, ninaB, ninaE, 44227, ninaD

## vitellogenesis (GO:0007296)
Genes: EndoB, shg, Cdc6, Eip75B, ftz-f1, osk, foxo

## water homeostasis (GO:0030104)
Genes: Ncc69, Wnk, Capa, fray, Treh, RYa, Tps1

## water transport (GO:0006833)
Genes: stau, dsb, Ncc69, Wnk, Arf1, mira, fray

## wing disc anterior/posterior pattern formation (GO:0048100)
Genes: ptc, rdx, skd, kto, hh, ci

## zinc ion transport (GO:0006829)
Genes: 192347, Tis11, emb, foi, Zip89B

## zymogen activation (GO:0031638)
Genes: FLASH, DCP1, Hsp83, S1P, PPO2, PPO3, PPO1

